TFAP2E (transcription factor AP-2 epsilon)
Homo sapiens, ChEA3 tissue library, all tissues

Content: genes co-expressed with the factor in samples of this tissue

Co-expressed genes (300):
AC108039.3, GSDMD, MT1XP1, RPL23AP19, RP5-882O7.1, ITGB2, RPL15P18, POLR1F, UNK, RAMP1, CEP85L, ABHD17AP3, RP11-318C24.1, SF3B2, RPS2P55, AC022210.2, SNX20, RP11-529H20.3, SHOC2, RP11-761N21.2, RP3-370M22.8, FAM30C, PGP, AMIGO3, AC007283.4,
FAM30B, MICD, CYCSP45, UBE2G2, CBX3P4, HNRNPA3P5, USP8P1, HSBP1L1, FHIT, DGKK, AC097713.5, RP11-346D6.4, SLC23A3, RPL23AP34, MCTP2, RP11-543P15.1, URAD, RPL7AP14, RP11-434I12.5, BMI1, AP004290.1, RP11-153M7.1, AC004453.8, RAC1P5, PDE6G,
BRD9, ADGRG1, TMEM234, TRAV22, CTD-2192J16.15, RP1-34B20.4, PRRT3, HNRNPA1P72, RPS26P6, TRGJP1, UBE2L4, AF241726.2, TRGV7, RP11-744K17.3, RP11-482L11.1, RPL38P4, SPINK2, CHRFAM7A, RP11-401E9.3, JOSD1, HLA-W, PYDC1, RNF7P1, RP13-93L13.1, YJU2,
AF196972.3, PCBP2P1, AC091304.1, CTD-2031P19.4, RPL41P5, H4C8, RP11-242D8.3, RPL31P1, CHIA, NRIP1, RPL5, ZBTB6, S1PR5, SMARCE1P3, TBC1D17, PSMC1P5, CST7, RPL10AP6, GNLY, IKZF4, RPS7P3, SNRPCP10, SLC25A20, H4C10P, RP11-129B9.1,
RP11-483G21.3, RPL37P23, TIPE2, RP11-25I15.1, GS1-184P14.2, RP11-493L12.6, FUZ, RPS7P10, KRT18P57, KCNK4, KRT8P30, HAUS1P2, CTD-2666L21.1, PEX39, STING1, RP11-681L4.2, BTF3P9, STAG3L1, TRBJ1-5, RP11-462L8.2, TRDJ3, TRBV9, AC003080.4, TRAJ47, MAP4K1,
PIWIL1, PDSS2, ZNF767P, DYNLT2, CTD-2287O16.1, PRF1, RAC2, INKA1, RPSA2, CICP3, COL24A1, RP11-183G22.1, AC079767.3, CSRNP2, SPSB3, HSF1, AGGF1, BBLN, RPS7P8, DRC2, HSPB1P2, CASP16P, RPL7AP66, RP11-642E20.3, FBXW4,
TRGV1, CCL5, LSP1, CH17-8C20.5, ATG9B, RPL36P2, ANKRD13D, TBCC, GLYATL1P4, TRBV19, ARAF, FDPSP5, AP003419.11, KCNQ5, CARINH, POLR1A, RPL12P16, RBBP4P1, CTSO, AC013404.1, PMF1, RP11-106M3.5, RP1-7G5.5, RPL12P47, CD34,
MIB2, RSRP1, RP11-529A4.4, PIGUP1, RFFL, SNRPCP13, H3P6, GMFG, KRABD2, TRGC2, FYN, HOXB3, CRELD1, HMGN1P37, IGHJ1, HNRNPA1P16, AC079250.1, FTH1P23, AOX2P, ARL6IP5, RP13-444K19.1, JAK3, U91328.2, ABCB9, TRBC1,
RPL13P12, TESPA1, RPL10P3, SNRPCP2, RP11-69L16.5, ARHGDIB, CTSW, LYL1, RPL37P2, BMS1P17, ZNF174, REC8, TPT1P6, SUGP1, SEPHS1P6, PARVG, MTND4P15, CCNG2, FAM174C, TRMT1, TRAV27, RP11-568K15.1, CLEC2D, RP11-100N21.1, ADA,
NMRAL1, SPNS3, PLA2G5, RP1-89D4.1, POP1, BCKDHA, RP11-355O1.7, SMIM24, FAUP1, RPS3AP41, GBX1, CIART, UBA7, GOLGA8J, TRGJP2, BST2, KRT73, RPL22P19, BTF3P10, LEO1, LXN, HMGB3P22, LRRC75A, VAMP2, H2AJ,
CARD19, HAUS1P1, KRTAP5-2, CCL23, GLI4, CRISPLD1, ST6GALNAC6, CYTL1, RP11-367G18.2, STX10, GCSAML, KDM3A, RPS6KA1, PABPC1P7, DPH7, RP11-665C16.9, RP11-14I17.1, RP11-175B9.3, RGL4, AC006539.2, FASLG, RPL5P5, RP3-486I3.4, LINC02694, ALG1L12P,
BKGD, PAXX, GRIN2C, RIPPLY2, FAM90A1, RP11-1319K7.1, RP11-195E2.2, GIMAP2, RPL26P19, CTC-435M10.3, COL5A3, SIGLEC9, IPO9, RPL4P5, LRRC24, HSPE1P27, PSMC1P9, LIMD2, ITGAL, FUT7, FAM186A, MSL3, PSMB8, SASH3, HOXA7
